Disease: Currarino syndrome
Species: Xenopus tropicalis
Database: Alliance of Genome Resources disease annotations
Description: A syndrome characterized by anorectal malformations, a presacral mass, and partial sacral agenesis with intact first sacral vertebra that has material basis in heterozygous mutation in HLXB9 on chromosome 7q36.3.
Identifier: DOID:0111546
Synonyms: Currarino triad
Parent terms: is a autosomal dominant disease; is a syndrome; is a syringomyelia; is a Digestive System Abnormalities
Evidence codes: IEA electronic annotation

Associated genes (1):
- mnx1 (motor neuron and pancreas homeobox 1): implicated via orthology, IEA based on MNX1 (Hsa)
